Organism: Homo sapiens
Source: GenCC gene-disease validity submissions

Genes (1):
- DEAF1 (DEAF1 transcription factor): strong (autosomal dominant, Ambry Genetics); strong (autosomal dominant, Labcorp Genetics (formerly Invitae)) PMID:21076407 PMID:24726472; definitive (autosomal dominant, G2P) PMID:21076407 PMID:24726472; strong (autosomal dominant, PanelApp Australia) PMID:24726472 PMID:28940898; 1 more

Disease: intellectual disability, autosomal dominant 24
Identifier: MONDO:0014357
